MP:0004567 decreased myocardial fiber number
Mus musculus, Enrichr library MGI Mammalian Phenotype 2017

Set type: genes associated with a phenotype

Genes (12):
Calr, Clu, Des, Foxm1, Gata5, Hexim1, Hsd17b7, Lmna, Scn5a, Slc8a1, Tgfbr3, Vcl
